RSKR (ribosomal protein S6 kinase related)
Homo sapiens, KEA3, prePPI library

Content: binding partners predicted by PrePPI

Interacting proteins (55):
PRKCQ, TNNI3K, PRKAA1, AURKA, STK4, YWHAE, CSNK2A2, IRAK1, CDK2, LIMK1, GRK2, PRKCI, STK32A, PRKCD, MAP3K3, RPS6KA3, CSNK2A3, CCNB1, ATM, PHKG2, PDGFRB, PRKACB, STK3, PRKAR1B, SRC,
GSK3A, PKN1, MAP3K4, MAPK8IP3, RPS6KB2, PRKCE, PLK1, YWHAQ, STK32C, EGFR, AKT1, MAPK6, CDK1, PRKD1, CCND1, ULK2, PRKCZ, PRKACA, CSNK2A1, GSK3B, STK24, AKT2, PLS3, STK25, CHUK,
GRK5, CDK5R1, MAPKAPK5, RPS6KB1, PRKCA
